abnormal seminiferous tubule epithelium morphology
Mus musculus, Mouse Genome Informatics, Mammalian Phenotype annotations of single-gene genotypes

any structural anomaly of the stratified epithelial lining of the seminiferous tubules, consisting of the developing spermatozoa and the supporting Sertoli cells, which are tall, columnar type cells that line the tubule

Identifier: MP:0011750
Synonyms: abnormal male germinal epithelium morphology; abnormal seminiferous epithelium morphology; abnormal seminiferous tubule epithelial tissue morphology; abnormal seminiferous tubule wall morphology
Parent terms: is a abnormal seminiferous tubule morphology
Child terms with annotated genes: abnormal Sertoli cell morphology (77); abnormal Sertoli cell barrier morphology (7); abnormal ectoplasmic specialization morphology (9)

Genes whose perturbation gives this phenotype (56):
- Abca1 (ATP-binding cassette, sub-family A member 1): Abca1<tm1Jdm>/Abca1<tm1Jdm> PMID:15026428
- Actl7b (actin-like 7b): Actl7b<tm1(KOMP)Vlcg>/Actl7b<tm1(KOMP)Vlcg> PMID:36617158
- Ahr (aryl-hydrocarbon receptor): Ahr<tm1.2Arte>/Ahr<tm1.2Arte> PMID:24174576
- Ankrd31 (ankyrin repeat domain 31): Ankrd31<em1Flor>/Ankrd31<em1Flor> PMID:34820371; Ankrd31<em2Flor>/Ankrd31<em2Flor> PMID:34820371; Ankrd31<em3Flor>/Ankrd31<em3Flor> PMID:34820371
- Arsa (arylsulfatase A): Arsa<tm1Gie>/Arsa<tm1Gie> PMID:21965315
- Bcl2l2 (BCL2-like 2): Bcl2l2<tm1Sco>/Bcl2l2<tm1Sco> PMID:9770502
- Bmi1 (Bmi1 proto-oncogene, polycomb ring finger): Bmi1<tm1Brn>/Bmi1<tm1Brn> PMID:29559852
- Bmp8b (bone morphogenetic protein 8b): Bmp8b<tm1Blh>/Bmp8b<tm1Blh> PMID:8682296
- Brip1 (BRCA1 interacting protein C-terminal helicase 1): Brip1<Gt(RRI409)Byg>/Brip1<Gt(RRI409)Byg> PMID:26490168
- Bsg (basigin): Bsg<tm1Tmu>/Bsg<tm1Tmu> PMID:23727514
- Clpp (caseinolytic mitochondrial matrix peptidase proteolytic subunit): Clpp<Gt(IST11134F10)Tigm>/Clpp<Gt(IST11134F10)Tigm> PMID:23851121; Clpp<Gt(IST13563G11)Tigm>/Clpp<Gt(IST13563G11)Tigm> PMID:23851121
- Cyp19a1 (cytochrome P450, family 19, subfamily a, polypeptide 1): Cyp19a1<tm1Esi>/Cyp19a1<tm1Esi> PMID:10393934; Cyp19a1<tm1Toda>/Cyp19a1<tm1Toda> PMID:11241177
- Dnmt3l (DNA methyltransferase 3-like): Dnmt3l<tm1Scot>/Dnmt3l<tm1Scot> PMID:15753313
- Egr4 (early growth response 4): Egr4<tm1Jmi>/Egr4<tm1Jmi> PMID:10529423
- Elmo1 (engulfment and cell motility 1): Elmo1<tm1.2Ravi>/Elmo1<tm1.2Ravi> PMID:20844538
- Epb41l2 (erythrocyte membrane protein band 4.1 like 2): Epb41l2<Gt(AL0682)Wtsi>/Epb41l2<Gt(AL0682)Wtsi> PMID:21482674
- Esr1 (estrogen receptor 1 (alpha)): Esr1<tm1Ksk>/Esr1<tm1Ksk> PMID:8895349
- Fbxo38 (F-box protein 38): Fbxo38<em1Crmk>/Fbxo38<em1Crmk> PMID:35769260
- Foxa3 (forkhead box A3): Foxa3<tm1Khk>/Foxa3<tm1Khk> PMID:17488644
- Fshr (follicle stimulating hormone receptor): Fshr<tm1Saco>/Fshr<tm1Saco> PMID:10775161
- Ggnbp1 (gametogenetin binding protein 1): Ggnbp1<em1Lchao>/Ggnbp1<em1Lchao> PMID:32139124
- Ggnbp2 (gametogenetin binding protein 2): Ggnbp2<tm1Bbs>/Ggnbp2<tm1Bbs> PMID:28592902; Ggnbp2<Gt(IST12476F10)Tigm>/Ggnbp2<Gt(IST12476F10)Tigm> PMID:28823874
- Hmga1 (high mobility group AT-hook 1): Hmga1<tm1Cha>/Hmga1<+> PMID:12874803
- Katnal1 (katanin p60 subunit A-like 1): Katnal1<1H>/Katnal1<1H> PMID:22654668
- Katnal2 (katanin p60 subunit A-like 2): Katnal2<m1Anu>/Katnal2<m1Anu> PMID:29136647; Katnal2<tm1a(EUCOMM)Wtsi>/Katnal2<tm1a(EUCOMM)Wtsi> PMID:29136647; Katnal2<m1Anu>/Katnal2<tm1a(EUCOMM)Wtsi> PMID:29136647
- Kcnj6 (potassium inwardly-rectifying channel, subfamily J, member 6): Kcnj6<wv>/Kcnj6<wv> PMID:7760215; Kcnj6<wv>/Kcnj6<+> PMID:7760215
- Kpna6 (karyopherin subunit alpha 6): Kpna6<tm1Bdr>/Kpna6<tm1Bdr> PMID:34473250
- Lgr4 (leucine-rich repeat-containing G protein-coupled receptor 4): Lgr4<Gt(pU-21)1Kymm>/Lgr4<Gt(pU-21)1Kymm> PMID:17079737; Lgr4<Gt(pGT0TMpfs)1Wcs>/Lgr4<Gt(pGT0TMpfs)1Wcs> PMID:16406039
- Lipe (lipase E, hormone sensitive type): Lipe<tm1Ishi>/Lipe<tm1Ishi> PMID:10639158; Lipe<tm1Gam>/Lipe<tm1Gam> PMID:11564684
- Lztfl1 (leucine zipper transcription factor-like 1): Lztfl1<tm1e(KOMP)Wtsi>/Lztfl1<tm1e(KOMP)Wtsi> PMID:34023333
- Map7 (microtubule-associated protein 7): Map7<mshi>/Map7<mshi> PMID:8875885
- Mex3b (mex3 RNA binding family member B): Mex3b<tm1.2Mbld>/Mex3b<tm1.2Mbld> PMID:24803656
- Mrnip (MRN complex interacting protein): Mrnip<em1Nju>/Mrnip<em1Nju> PMID:33689881
- Nf1 (neurofibromin 1): Nf1<Mhdadsk9>/Nf1<+> PMID:30571760
- Nr0b1 (nuclear receptor subfamily 0, group B, member 1): Nr0b1<tm1.1Lja>/Y PMID:11564714
- Orai1 (ORAI calcium release-activated calcium modulator 1): Orai1<Gt(XL922)Byg>/Orai1<Gt(XL922)Byg> PMID:26969191
- Ptp4a2 (protein tyrosine phosphatase 4a2): Ptp4a2<Gt(AQ0673)Wtsi>/Ptp4a2<Gt(AQ0673)Wtsi> PMID:24371141
- Rbp1 (retinol binding protein 1, cellular): Rbp1<tm1Ipc>/Rbp1<tm1Ipc> PMID:10487743
- Rhox13 (reproductive homeobox 13): Rhox13<tm1.2Chge>/Y PMID:27486269
- Rnf138 (ring finger protein 138): Rnf138<tm1.1Lwan>/Rnf138<tm1.1Lwan> PMID:28518149
- Rnf8 (ring finger protein 8): Rnf8<Gt(RRR260)Byg>/Rnf8<Gt(RRR260)Byg> PMID:20385750; Rnf8<Gt(AS0574)Wtsi>/Rnf8<Gt(AS0574)Wtsi> PMID:20385750
- Septin12 (septin 12): Septin12<tm1.1Plk>/Septin12<+> PMID:19359518
- Setx (senataxin): Setx<tm1.1Mfl>/Setx<tm1.1Mfl> PMID:23593030
- Siah1a (siah E3 ubiquitin protein ligase 1A): Siah1a<tm1Ddlb>/Siah1a<tm1Ddlb> PMID:11884614
- Sirt1 (sirtuin 1): Sirt1<tm1Mcby>/Sirt1<tm1Mcby> PMID:12482959
- Sox8 (SRY (sex determining region Y)-box 8): Sox8<tm1Mkob>/Sox8<tm1Mkob> PMID:18342849
- Spast (spastin): Spast<tm1a(KOMP)Wtsi>/Spast<tm1a(KOMP)Wtsi> PMID:36971361
- Spata6 (spermatogenesis associated 6): Spata6<tm1a(KOMP)Wtsi>/Spata6<tm1a(KOMP)Wtsi> PMID:25605924
- Stk35 (serine/threonine kinase 35): Stk35<tm1Kll>/Stk35<tm1Kll> PMID:29970477
- Strbp (spermatid perinuclear RNA binding protein): Strbp<Gt(pGT1.8geo)8Pgr>/Strbp<Gt(pGT1.8geo)8Pgr> PMID:11336498
- Tbc1d20 (TBC1 domain family, member 20): Tbc1d20<bs>/Tbc1d20<bs> PMID:24239381
- Tex19.1 (testis expressed gene 19.1): Tex19.1<tm1.2Ics>/Tex19.1<tm1.2Ics> PMID:23674551
- Tsc22d3 (TSC22 domain family, member 3): Tsc22d3<tm1.2Hum>/Y PMID:22571926
- Tssk3 (testis-specific serine kinase 3): Tssk3<em1Osb>/Tssk3<em1Osb> PMID:36306217
- Wfs1 (wolframin ER transmembrane glycoprotein): Wfs1<tm1Koks>/Wfs1<tm1Koks> PMID:19664290
- Xpa (xeroderma pigmentosum, complementation group A): Xpa<tm1Tnka>/Xpa<tm1Tnka> PMID:18790090

Further genes annotated to more specific terms (64):
- Ncoa2 (nuclear receptor coactivator 2)
- Cetn1 (centrin 1)
- Agpat3 (1-acylglycerol-3-phosphate O-acyltransferase 3)
- Gata4 (GATA binding protein 4)
- Safb2 (scaffold attachment factor B2)
- Dmrtc2 (doublesex and mab-3 related transcription factor like family C2)
- Nectin2 (nectin cell adhesion molecule 2)
- Zpbp (zona pellucida binding protein)
- Asb17 (ankyrin repeat and SOCS box-containing 17)
- Rad23b (RAD23 homolog B, nucleotide excision repair protein)
- Fndc3a (fibronectin type III domain containing 3A)
- Fshb (follicle stimulating hormone beta)
- Knstrn (kinetochore-localized astrin/SPAG5 binding)
- Ar (androgen receptor)
- Mad2l2 (MAD2 mitotic arrest deficient-like 2)
- Smap2 (small ArfGAP 2)
- Abhd5 (abhydrolase domain containing 5)
- Rfx2 (regulatory factor X, 2 (influences HLA class II expression))
- Dhh (desert hedgehog)
- Fyn (Fyn proto-oncogene, Src family tyrosine kinase)
- Xkr8 (XK related 8)
- Ddr2 (discoidin domain receptor family, member 2)
- Gba2 (glucosidase beta 2)
- Sgms1 (sphingomyelin synthase 1)
- Adra1b (adrenergic receptor, alpha 1b)
- Adgrg1 (adhesion G protein-coupled receptor G1)
- Kctd13 (potassium channel tetramerisation domain containing 13)
- Fads2 (fatty acid desaturase 2)
- Nr1h2 (nuclear receptor subfamily 1, group H, member 2)
- Serpina5 (serine (or cysteine) peptidase inhibitor, clade A, member 5)
- Amph (amphiphysin)
- Cdk4 (cyclin dependent kinase 4)
- Acvr2a (activin receptor IIA)
- Spag16 (sperm associated antigen 16)
- Klhl10 (kelch-like 10)
- Plekha5 (pleckstrin homology domain containing A5)
- Clcn2 (chloride channel, voltage-sensitive 2)
- Cnot7 (CCR4-NOT transcription complex, subunit 7)
- Hsd17b3 (hydroxysteroid (17-beta) dehydrogenase 3)
- Inpp5b (inositol polyphosphate-5-phosphatase B)
- H3f4 (H3.4 histone, cluster member)
- Fancb (Fanconi anemia, complementation group B)
- Aspm (abnormal spindle microtubule assembly)
- Mybl1 (Myb proto-oncogene like 1)
- Cldn11 (claudin 11)
- Rxrb (retinoid X receptor beta)
- Hmgb2 (high mobility group box 2)
- Dnaja1 (DnaJ heat shock protein family (Hsp40) member A1)
- Sox3 (SRY (sex determining region Y)-box 3)
- Mkrn2 (makorin, ring finger protein, 2)
- Tex14 (testis expressed gene 14 intercellular bridge forming factor)
- Galnt3 (polypeptide N-acetylgalactosaminyltransferase 3)
- Hoxa10 (homeobox A10)
- Kit (Kit proto-oncogene receptor tyrosine kinase)
- Alk (anaplastic lymphoma kinase)
- Npepps (aminopeptidase puromycin sensitive)
- Fancl (Fanconi anemia, complementation group L)
- Ift56 (intraflagellar transport 56)
- Six5 (sine oculis-related homeobox 5)
- Ythdf2 (YTH N6-methyladenosine RNA binding protein 2)
- Slc4a2 (solute carrier family 4 (anion exchanger), member 2)
- Dmrt1 (doublesex and mab-3 related transcription factor 1)
- Wfdc15a (WAP four-disulfide core domain 15A)
- Amhr2 (anti-Mullerian hormone type 2 receptor)
